Organism: Rattus norvegicus
Source: Gene Ontology annotations
Aspect: biological process
Evidence codes: IBA biological aspect of ancestor; IDA direct assay; IMP mutant phenotype; ISO sequence orthology; ISS sequence or structural similarity; NAS non-traceable author statement; TAS traceable author statement

Genes annotated directly (18):
- Camk2a (calcium/calmodulin-dependent protein kinase II alpha): acts upstream of or within, ISO | involved in, ISS
- Cask (calcium/calmodulin dependent serine protein kinase): involved in, IBA
- Drd4 (dopamine receptor D4): involved in, IMP PMID:15363981
- Edn3 (endothelin 3): involved in, IDA PMID:12184995
- Fmr1 (fragile X messenger ribonucleoprotein 1): involved in, IMP PMID:24709664
- Grm2 (glutamate metabotropic receptor 2): involved in, NAS PMID:15993439
- Grm8 (glutamate metabotropic receptor 8): involved in, IDA PMID:16084932
- Hcrt (hypocretin neuropeptide precursor): involved in, IDA PMID:15664710; IBA
- Mctp1 (multiple C2 and transmembrane domain containing 1): involved in, ISS; IBA
- Mctp2 (multiple C2 and transmembrane domain containing 2): involved in, IBA
- Mef2c (myocyte enhancer factor 2C): involved in, ISS; ISS (occurs in dentate gyrus of hippocampal formation); ISO
- Ntrk2 (neurotrophic receptor tyrosine kinase 2): involved in, IDA PMID:16477614
- Rhot1 (ras homolog family member T1): involved in, IMP PMID:24302729
- Rnf135 (ring finger protein 135): involved in, IMP PMID:24302729
- Syn2 (synapsin II): involved in, TAS PMID:2506642
- Syt12 (synaptotagmin 12): involved in, NAS PMID:8987811
- Tspoap1 (TSPO associated protein 1): involved in, ISS; ISO
- Unc13c (unc-13 homolog C): involved in, TAS PMID:7559667

Genes annotated directly: acts upstream of or within, ISO (9):
Cplx3, Cplx4, Kcnc3, Kcnc4, Ngf, Prkn, Snca, Sncaip, Sncg

Further genes annotated to more specific terms (101):
Htr1d, Fbxo45, Gnao1, Cadps, Cspg5, Rab5al1, Pnkd, Rap1a, Prkca, Rims4, Adora2a, Stxbp5l, Gpr151, Cacna1a, Unc13b, ENSRNOG00000063623, Prkcb, Tprg1l, Tacr2, Micu3, Ggcx, Ppfia2, Sphk1, Stx1a, Rab11b,
Calm1, Calm3, Lrrk2, Syt5, Git1, P2rx1, Ppp3ca, Nlgn1, Gpr158, P2ry4, Npy, Htr2c, Npy1r, Pfn2, Htr1b, Baiap3, Snap29, Stxbp1, Syn1, Snapin, Ppp1r9a, Atp2a2, Rims2, Stx1b, P2rx2,
Slc4a8, Slc18a3, Cacna1e, Cacnb4, Prkcg, Wnt7a, Ptger2, Git2, Nf1, Dtnbp1, Ptgs2, Slc38a2, P2rx7, Chrna3, Syt8, Ncs1, Rap1b, Fbxl20, Stxbp5, Slc30a1, Rab3a, Asic1, Syt4, Calm2, Rab3gap1,
Sv2b, Kcnh1, Rims3, Htr6, Syt2, Syt13, Sv2c, Kmo, Gper1, AABR07013776.1, Syt1, Rims1, Prepl, Braf, ENSRNOG00000066432, Dnm1l, Rab5a, Bglap, Snap25, P2ry2, Dvl1, P2ry1, Cdk5, Vps18, Cacna1b,
Unc13a

GO term: regulation of neurotransmitter secretion
Any process that modulates the frequency, rate or extent of the regulated release of a neurotransmitter from a cell.
Identifier: GO:0046928
Parent terms: is a modulation of chemical synaptic transmission; is a regulation of neurotransmitter transport; is a regulation of secretion by cell
Regulates: regulates neurotransmitter secretion
Child terms with annotated genes: positive regulation of neurotransmitter secretion (27); regulation of acetylcholine secretion, neurotransmission (7); negative regulation of neurotransmitter secretion (11); regulation of glutamate secretion, neurotransmission (8); regulation of spontaneous neurotransmitter secretion (3); regulation of synaptic vesicle exocytosis (74)
